malate dehydrogenase activity (GO:0016615)
Drosophila melanogaster, FlyEnrichr library GO Molecular Function 2018

Set type: genes annotated to a Gene Ontology molecular function

Genes (9):
- Menl-1 (Malic enzyme like-1)
- CG10749 (uncharacterized protein)
- CG7848 (uncharacterized protein)
- Mdh2 (Malate dehydrogenase 2)
- Men (Malic enzyme)
- Men-b (Malic enzyme b)
- Menl-2 (Malic enzyme like-2)
- CG10748 (uncharacterized protein)
- Mdh1 (Malate dehydrogenase 1)
